Organism: Homo sapiens
Source: miEAA, miRTarBase mature

microRNAs (3):
hsa-miR-192-5p, hsa-miR-193b-3p, hsa-miR-215-5p

microRNA set: TICRR
